# spindle pole

Organism: Aspergillus nidulans FGSC A4
Source: Gene Ontology annotations
Aspect: cellular component
Evidence codes: IBA biological aspect of ancestor; IEA electronic annotation

Either of the ends of a spindle, where spindle microtubules are organized; usually contains a microtubule organizing center and accessory molecules, spindle microtubules and astral microtubules.

Genes annotated directly: located in, IEA (6):
ANIA_01005, ANIA_02176, ANIA_04867, ANIA_05873, ANIA_08120, nudF

Genes annotated directly: is active in, IBA (4):
- alpA (protein alpA)
- ANIA_01424 (uncharacterized protein)
- ANIA_05815 (aurora family serine/threonine-protein kinase)
- plkA (protein plkA)

Further genes annotated to more specific terms (3):
- bcp1
- ANIA_03710 (DASH complex subunit DAM1)
- klpA

Identifier: GO:0000922
Parent terms: is a cellular anatomical structure; part of spindle
Child terms with annotated genes: polar microtubule (2); meiotic spindle pole (1); mitotic spindle pole (1)
